Organism: Mus musculus
Source: miEAA, miRWalk GO mature

microRNAs (9):
mmu-miR-136-5p, mmu-miR-149-5p, mmu-miR-15a-5p, mmu-miR-223-3p, mmu-miR-34b-5p, mmu-miR-362-5p, mmu-miR-758-3p, mmu-miR-7b-5p, mmu-miR-9-5p

microRNA set: GO0031681 g protein beta subunit binding
